# Lissencephaly X-linked

Organism: Homo sapiens
Source: Enrichr library Rare Diseases AutoRIF Gene Lists
Set type: genes associated with a disease
Resource: https://amp.pharm.mssm.edu/geneshot/

Genes (80):
- ACTB (actin beta)
- ACTG1 (actin gamma 1)
- ACTN4 (actinin alpha 4)
- ARX (aristaless related homeobox)
- ATRX (ATRX chromatin remodeler)
- CA1 (carbonic anhydrase 1)
- CA2 (carbonic anhydrase 2)
- CA3 (carbonic anhydrase 3)
- CALB2 (calbindin 2)
- CAMK1 (calcium/calmodulin dependent protein kinase I)
- CAMK4 (calcium/calmodulin dependent protein kinase IV)
- CDK5 (cyclin dependent kinase 5)
- COIL (coilin)
- COL4A5 (collagen type IV alpha 5 chain)
- CTNNB1 (catenin beta 1)
- DCD (dermcidin)
- DCDC1 (doublecortin domain containing 1)
- DCLK1 (doublecortin like kinase 1)
- DCLK2 (doublecortin like kinase 2)
- DCX (doublecortin)
- DLX2 (distal-less homeobox 2)
- DLX5 (distal-less homeobox 5)
- EFS (embryonal Fyn-associated substrate)
- EMX1 (empty spiracles homeobox 1)
- EMX2 (empty spiracles homeobox 2)
- EPM2A (EPM2A glucan phosphatase, laforin)
- ERG (ETS transcription factor ERG)
- FER (FER tyrosine kinase)
- FLNA (filamin A)
- FOXP1 (forkhead box P1)
- GAD1 (glutamate decarboxylase 1)
- GAL (galanin and GMAP prepropeptide)
- GCG (glucagon)
- HHEX (hematopoietically expressed homeobox)
- HSPA1B (heat shock protein family A (Hsp70) member 1B)
- IPO13 (importin 13)
- IRX2 (iroquois homeobox 2)
- ISL1 (ISL LIM homeobox 1)
- L1CAM (L1 cell adhesion molecule)
- LMO1 (LIM domain only 1)
- MCC (MCC regulator of Wnt signaling pathway)
- MKI67 (marker of proliferation Ki-67)
- MPG (N-methylpurine DNA glycosylase)
- NDEL1 (nudE neurodevelopment protein 1 like 1)
- NFASC (neurofascin)
- NKX2-2 (NK2 homeobox 2)
- NPY (neuropeptide Y)
- NUDC (nuclear distribution C, dynein complex regulator)
- OPHN1 (oligophrenin 1)
- OTX1 (orthodenticle homeobox 1)
- PAFAH1B1 (platelet activating factor acetylhydrolase 1b regulatory subunit 1)
- PAK3 (p21 (RAC1) activated kinase 3)
- PAX4 (paired box 4)
- PAX6 (paired box 6)
- PCDH19 (protocadherin 19)
- PCSK1 (proprotein convertase subtilisin/kexin type 1)
- PCSK2 (proprotein convertase subtilisin/kexin type 2)
- PNCK (pregnancy up-regulated nonubiquitous CaM kinase)
- POLE (DNA polymerase epsilon, catalytic subunit)
- PPP1R9B (protein phosphatase 1 regulatory subunit 9B)
- PQBP1 (polyglutamine binding protein 1)
- RELN (reelin)
- RNF34 (ring finger protein 34)
- RP1 (RP1 axonemal microtubule associated)
- RPS6KA3 (ribosomal protein S6 kinase A3)
- SATB2 (SATB homeobox 2)
- SHOX2 (SHOX homeobox 2)
- SLC16A2 (solute carrier family 16 member 2)
- SLC6A8 (solute carrier family 6 member 8)
- SMS (spermine synthase)
- SPN (sialophorin)
- SRPX2 (sushi repeat containing protein X-linked 2)
- STS (steroid sulfatase)
- TBR1 (T-box brain transcription factor 1)
- TSC1 (TSC complex subunit 1)
- TSC2 (TSC complex subunit 2)
- TUBA1A (tubulin alpha 1a)
- USP9X (ubiquitin specific peptidase 9 X-linked)
- WNT8B (Wnt family member 8B)
- YWHAE (tyrosine 3-monooxygenase/tryptophan 5-monooxygenase activation protein epsilon)
